# GOBP_SMOOTH_MUSCLE_CONTRACTION

Organism: Homo sapiens
Source: MSigDB 2026.2.Hs, GO biological process

smooth muscle contraction

Members (88):
ABAT, ADRA1A, ADRA2A, ADRA2B, ADRA2C, ADRB2, ADRB3, APBB1, APBB2, ATP2B1, ATP2B4, BDKRB2, CALCA, CALHM5, CAV1, CD38, CHRM2, CHRM3, CHRNA3, CHRNB2, CNN1, CTTN, DAPK3, DCANP1, DOCK4,
DOCK5, DRD2, EDN1, EDN2, EDN3, EDNRA, EDNRB, F2R, GDNF, GHRL, GHSR, GPER1, HTR1D, HTR2A, HTR2B, HTR7, INS, ITGA2, KCNB2, KCNMA1, KIT, MAP2K1, MIR143, MIR145, MIR153-1,
MIR21, MYH11, MYL9, MYLK, MYOCD, NEUROG1, NMU, NMUR2, OXGR1, OXT, OXTR, PIK3C2A, PRKG1, PROK2, PTGER3, RAP1GDS1, RGS2, ROCK1, ROCK2, SCN11A, SETD3, SLC8A1, SMTN, SOD1, SPHK1,
SPX, SRF, STUB1, SULF1, SULF2, TACR1, TACR2, TACR3, TIFAB, TNNI3, TPCN2, TRPA1, ZDHHC21

Exact source: GO:0006939
